# endodermal cell differentiation

Organism: Sus scrofa
Source: Gene Ontology annotations
Aspect: biological process
Evidence codes: IBA biological aspect of ancestor; IEA electronic annotation

The process in which a relatively unspecialized cell acquires the specialized features of an endoderm cell, a cell of the inner of the three germ layers of the embryo.

Genes annotated directly (1):
- COL12A1 (collagen type XII alpha 1 chain): involved in, IBA; IEA

Genes annotated directly: involved in, IEA (24):
MIXL1, LAMB1, MMP9, NODAL, ITGA7, VTN, SETD2, ITGA5, MMP14, BRD3, ITGB2, ITGAV, LAMA3, INHBA, HMGA2, COL4A2, MMP2, LAMB3, COL11A1, ITGB5, MMP8, MMP15, COL6A1, FN1

Further genes annotated to more specific terms (4):
- CTR9 (CTR9 homolog, Paf1/RNA polymerase II complex component)
- EOMES (eomesodermin)
- LEO1 (LEO1 homolog, Paf1/RNA polymerase II complex component)
- SOX17 (SRY-box transcription factor 17)

Identifier: GO:0035987
Synonyms: endoderm cell differentiation
Parent terms: is a cell differentiation; part of endoderm formation
Child terms with annotated genes: endodermal cell fate commitment (4)
